19286929-SuppTable2i
Homo sapiens, Harmonizome dataset GeneSigDB Published Gene Signatures

Study: PMID:19286929
Link: http://genesigdb.org/genesigdb/signaturedetail.jsp?signatureId=19286929-SuppTable2i
Set type: PubMedID
Association: gene-PubMedID associations by PubMedID of publication reporting gene signature
Measurement: association by data aggregation

Genes (212):
ZNF250, FOXF2, RNF141, ANKRD10, SOX7, ELK3, STAT1, NR1H3, GATA5, PAX5, EGR3, FLI1, ZNF654, ZBTB14, BTBD7, TSC22D4, ZNF43, DNMT1, ZNF665, SIM1, ATM, CIAO1, NR2C2, MED21, ZBTB9,
SIX5, ANKHD1, ZNF467, MORC3, TCF3, NFIB, ZKSCAN8, ZNF462, ZNF322, NR2C1, TCF21, NFXL1, ZIC1, HOXA10, LCORL, ZNF638, NR2F2, BACH2, ZNF287, NFKBIE, SCAPER, IER2, CEBPG, ZNF597, ZNF248,
HES6, GTF2H4, HOXB5, HHEX, FOXK1, ZNF717, ZNF569, ZDHHC17, ZBTB46, IRF2, DACH1, ZNF521, SIN3B, SOX18, ZNF644, HOXB2, YIPF7, HEY2, SOX11, ZNF219, MEOX1, ZNF143, CREM, ARNT2, GTF3C1,
ZCCHC10, LZTFL1, MTF2, LHX9, FOXG1, NRARP, ETV1, BRD7, WIZ, IKZF1, KLHL6, ZNF451, EBF1, TEF, TSC22D3, ZIC3, NFIC, ANKRD26, ATF7, PLBD1, FEM1B, ZNF207, ASB5, KLF2, DMRTA1,
ZNF503, GTF2A1, NFYA, ZNF655, CERS4, TFCP2, ZNF608, MEOX2, TCF25, NR3C1, FUBP1, NRF1, ASZ1, PBX2, HLX, ZNF546, ZNF217, TP53BP1, SOX2, NRROS, TBX20, ZSWIM3, IRF5, ZNF260, ZNF235,
NR1D2, ZNF7, NR4A2, LZTR1, BMAL1, PHTF2, AHR, TFEC, IER5L, MAF, ZFP62, IRF9, SOX17, IRF4, ZNF606, ZBTB12, HOXA11, NR2F6, PRRX1, TNRC18, JUNB, ZBTB45, ALMS1, KLF12, STAT2,
PHF14, KLHL42, TBX2, ASB1, MTF1, ZMYM1, NMI, KAT2B, HSF2BP, E2F1, ZNF282, RARG, KLHL8, BTBD2, ASAP1, TRPS1, TBC1D10C, INVS, EHF, NPAS2, HMBOX1, POU2AF1, NUDT12, SPIB, HEY1,
SATB1, ZNF354A, ZKSCAN1, RUNX1, MEF2C, CREB1, SOX4, HOXD8, ZFP82, NR1D1, ZNF746, ANKIB1, ZDHHC6, ZNF436, ZFYVE26, CERS6, AKNA, IRX2, THRA, PLCG1, ZNF397, ATF7IP, NR4A1, TFB1M, IKZF3,
HOPX, IRF3, ZNF251, TCF12, FOXJ1, ZNF2, ZDHHC24, ZBTB26, ZNF317, ZNF253, GLIS2, TGS1
